Gene list: cardiac muscle cell proliferation
Species: Danio rerio
Database: FishEnrichr library Phenotype GeneRIF Predicted zscore
Set type: genes predicted for the term from their co-expression with genes already linked to it

Genes (88):
- adgra2 (adhesion G protein-coupled receptor A2)
- ahr2 (aryl hydrocarbon receptor 2)
- akt2 (AKT serine/threonine kinase 2)
- amotl2a (angiomotin like 2a)
- angptl2b (angiopoietin like 2b)
- bmp10 (bone morphogenetic protein 10)
- cav1 (caveolin 1)
- cavin1b (caveolae associated protein 1b)
- ccdc80 (coiled-coil domain containing 80)
- cd2ap (CD2 associated protein)
- cdh2 (cadherin 2, type 1, N-cadherin (neuronal))
- cdh5 (cadherin 5)
- cdon (cell adhesion associated, oncogene regulated)
- cemip2 (cell migration inducing hyaluronidase 2)
- col12a1b (collagen, type XII, alpha 1b)
- col18a1a (collagen type XVIII alpha 1 chain a)
- col1a1b (collagen, type I, alpha 1b)
- col4a6 (collagen, type IV, alpha 6)
- creb3l2 (cAMP responsive element binding protein 3 like 2)
- dusp6 (dual specificity phosphatase 6)
- dysf (dysferlin, limb girdle muscular dystrophy 2B (autosomal recessive))
- ephb4a (eph receptor B4a)
- ephb4b (eph receptor B4b)
- erbb2 (erb-b2 receptor tyrosine kinase 2)
- fbn3 (fibrillin 3)
- fgfr2 (fibroblast growth factor receptor 2)
- flncb (filamin C, gamma b (actin binding protein 280))
- flt1 (fms related receptor tyrosine kinase 1)
- foxc1a (forkhead box C1a)
- foxc1b (forkhead box C1b)
- foxo4 (forkhead box O4)
- frem1b (Fras1 related extracellular matrix 1b)
- gas6 (growth arrest specific 6)
- gata5 (GATA binding protein 5)
- gli2a (GLI family zinc finger 2a)
- gna12a (G protein subunit alpha 12a)
- heg1 (heart development protein with EGF like domains 1)
- hmcn2 (hemicentin 2)
- igf2bp1 (insulin like growth factor 2 mRNA binding protein 1)
- il6st (interleukin 6 cytokine family signal transduce)
- itgav (integrin subunit alpha V)
- itgb1a (integrin subunit beta 1a)
- jam3b (junctional adhesion molecule 3b)
- kank2 (KN motif and ankyrin repeat domains 2)
- kdr (kinase insert domain receptor (a type III receptor tyrosine kinase))
- kdrl (kinase insert domain receptor like)
- klf6a (KLF transcription factor 6a)
- krt8 (keratin 8)
- lama5 (laminin subunit alpha 5)
- lamb1a (laminin subunit beta 1a)
- lrp5 (low density lipoprotein receptor-related protein 5)
- ltbp3 (latent transforming growth factor beta binding protein 3)
- macf1a (microtubule actin crosslinking factor 1a)
- mcamb (melanoma cell adhesion molecule b)
- mef2ca (myocyte enhancer factor 2ca)
- meis1b (Meis homeobox 1 b)
- mmp14b (matrix metallopeptidase 14b (membrane-inserted))
- mmp15b (matrix metallopeptidase 15b)
- myh10 (myosin, heavy chain 10, non-muscle)
- myo18ab (myosin XVIIIA b)
- myo1cb (myosin Ic, paralog b)
- net1 (neuroepithelial cell transforming 1)
- notch1b (notch receptor 1b)
- notch2 (notch receptor 2)
- notch3 (notch receptor 3)
- ntn2 (netrin 2)
- piezo1 (piezo type mechanosensitive ion channel component 1 (Er blood group))
- plod1a (procollagen-lysine, 2-oxoglutarate 5-dioxygenase 1a)
- ppp2r3a (protein phosphatase 2, regulatory subunit B'', alpha)
- ptch2 (patched 2)
- rock2a (rho-associated, coiled-coil containing protein kinase 2a)
- rpl5a (ribosomal protein L5a)
- sele (selectin E)
- slc20a1b (solute carrier family 20 member 1b)
- slit3 (slit homolog 3 (Drosophila))
- sox9a (SRY-box transcription factor 9a)
- spry4 (sprouty homolog 4 (Drosophila))
- tbx20 (T-box transcription factor 20)
- tfap2c (transcription factor AP-2 gamma (activating enhancer binding protein 2 gamma))
- tgfb3 (transforming growth factor, beta 3)
- tie1 (tyrosine kinase with immunoglobulin-like and EGF-like domains 1)
- trpv4 (transient receptor potential cation channel, subfamily V, member 4)
- vclb (vinculin b)
- vgll4b (vestigial-like family member 4b)
- wnt5b (wingless-type MMTV integration site family, member 5b)
- yap1 (Yes1 associated transcriptional regulator)
- zeb1b (zinc finger E-box binding homeobox 1b)
- zeb2a (zinc finger E-box binding homeobox 2a)
